Organism: Homo sapiens
Source: Gene Ontology annotations
Aspect: molecular function
Evidence codes: EXP inferred from experiment; IBA biological aspect of ancestor; IDA direct assay; IEA electronic annotation; TAS traceable author statement

Genes annotated directly (1):
- FLAD1 (flavin adenine dinucleotide synthetase 1): enables, EXP PMID:16643857; IDA PMID:20060505; EXP PMID:21924249; IDA PMID:21951714; 7 more

GO term: FMN adenylyltransferase activity
Catalysis of the reaction: ATP + FMN = diphosphate + FAD.
Identifier: GO:0003919
Synonyms: ATP:FMN adenylyltransferase activity
Parent terms: is a adenylyltransferase activity
